Organism: Homo sapiens
Source: DISEASES (Jensen lab), knowledge channel; confidence from 1 to 5

Genes annotated directly: confidence 5, MedlinePlus | confidence 4, UniProtKB-KW (18):
- ACP4 (acid phosphatase 4)
- AMBN (ameloblastin)
- AMELX (amelogenin X-linked)
- AMTN (amelotin)
- DLX3 (distal-less homeobox 3)
- ENAM (enamelin)
- FAM20A (FAM20A golgi associated secretory pathway pseudokinase)
- GPR68 (G protein-coupled receptor 68)
- ITGB6 (integrin subunit beta 6)
- KLK4 (kallikrein related peptidase 4)
- LAMB3 (laminin subunit beta 3)
- MMP20 (matrix metallopeptidase 20)
- ODAPH (odontogenesis associated phosphoprotein)
- RELT (RELT TNF receptor)
- SACK1H (scaffolding CK1 anchoring protein H)
- SLC24A4 (solute carrier family 24 member 4)
- SP6 (Sp6 transcription factor)
- WDR72 (WD repeat domain 72)

Genes annotated directly: confidence 4, UniProtKB-KW (7):
- LTBP3 (latent transforming growth factor beta binding protein 3)
- PEX1 (peroxisomal biogenesis factor 1)
- SLC13A5 (solute carrier family 13 member 5)
- ROGDI (rogdi atypical leucine zipper)
- SLC10A7 (solute carrier family 10 member 7)
- PEX6 (peroxisomal biogenesis factor 6)
- CNNM4 (cyclin and CBS domain divalent metal cation transport mediator 4)

Genes annotated directly: confidence 5, MedlinePlus (6):
- LAMA3 (laminin subunit alpha 3)
- COL17A1 (collagen type XVII alpha 1 chain)
- KLF14 (KLF transcription factor 14)
- ARHGAP6 (Rho GTPase activating protein 6)
- COL7A1 (collagen type VII alpha 1 chain)
- LAMC2 (laminin subunit gamma 2)

Term: amelogenesis imperfecta
A dental enamel hypoplasia characterized by abnormal enamel formation.
Identifier: DOID:2187
Synonyms: congenital enamel hypoplasia
Parent terms: is a monogenic disease; is a dental enamel hypoplasia
